Mast cell, Cardiac atrium
Homo sapiens, CellMarker 2.0

Cell Ontology: CL:0000097
Papers: Transcriptional and Cellular Diversity of the Human Heart. Circulation 2020 (PMID 32403949)
Tissue: Cardiac atrium
Condition: normal

Marker genes (3):
- MS4A2 (membrane spanning 4-domains A2): review (PMID 32403949)
- TPSAB1 (tryptase alpha/beta 1): review (PMID 32403949)
- TPSB2 (tryptase beta 2): review (PMID 32403949)
